# FOXD4L6 (forkhead box D4 like 6)

Organism: Homo sapiens
Source: ChEA3 tissue library, fibroblast
Content: genes co-expressed with the factor in samples of this tissue

Co-expressed genes (300):
MTND3P13, IFNA16, MARK2P13, OR5T3, OPN1MW3, LIPT1P1, RP11-626K17.5, USP17L27, USP17L28, USP17L29, USP17L30, RP11-88L20.1, RP11-534P19.1, AC005255.6, AC018880.1, SLC2A7, MTND1P28, RP11-501H19.2, SCGN, PNPT1P2, NIP7P1, OR10G6, GARIN3, FATE1, AC092638.1,
HDGFL1, SPO11, PIGPP4, RP11-170L3.7, NDUFS5P4, AP000403.3, RP11-768G3.1, CLUHP11, UGT2B29P, HIRAP1, RP11-182E14.1, MTND5P35, RP11-468N14.5, C16orf78, OR2T6, OR51L1, AC136352.1, OR5M3, C1QL1P1, FTHL17, OR13A1, RP11-282M24.1, OR5BB1P, OR4F7P, GLUD1P9,
SAGE3P, RP11-179G8.1, FMO10P, OR7G2, OR8A2P, AC093063.2, OR14C36, ANKRD66, LONRF2P2, MTND4P5, CARTPT, OR6C75, FAM24A, RP11-589N15.1, ZNF646P1, DNAJB8, LYZL2, OR2G6, OR1M1, POM121L3P, RP11-334E6.4, RP11-399F4.1, PABPC1P8, OR5AC4P, RP11-50I19.1,
RP11-434H6.2, MED15P8, FAM166AP6, OR4Q1P, RPL32P35, APCS, THEMIS3P, PRAMEF22, TRPV5, SPATA31D3, PASD1, GFRA4, RP11-358N4.6, SLC20A1P3, RNF152P1, NCR2, IFNL3, OR1I1, RP11-746P2.6, RP4-591B8.3, IRF5P1, RP11-380D15.2, ABCD1P2, HORMAD2, MTND4P27,
UBTFL1, KLK15, GTF2F2P2, SPATA31D4, OR11H2, PRAMEF34P, RP11-366M4.19, PAWRP1, SPATA31A6, NPAP1P6, RP11-126O22.9, SLC10A2, BNIP3P41, AC090954.5, EI24P3, OR2AP1, RP11-402P6.2, FAM47A, RP11-342M1.6, SLC34A1, POTEA, KRT125P, LYPLA1P1, RP11-16P20.2, CCR2,
ADAM2, LA16C-60G3.6, MTND2P18, TRAV3, TRIM60P13, GOLGA8EP, FMR1NB, OR6B3, OR52N3P, NPAP1P4, RP11-692E14.1, PRR35, SLC22A12, RP11-59D5__B.3, RPSAP68, PPP1R2C, PPIAP17, FAM187B2P, P2RY10BP, RP11-104H15.12, LCN8, RP11-548K12.5, FABP3P2, AKAP4, VN2R1P,
GPR42, SPATA31F2P, IL17A, KRT18P50, RP3-477O4.5, RFPL3, HSD3BP2, MAGEB1, NXF2B, RP11-104C4.2, ACTL9, FABP9, SIGLEC12, GAS2L1P1, TCP11X2, VN2R3P, OTP, KRTAP10-7, GRAMD4P2, AGR3, SPZ1, OR51I2, OR6C3, ELOA3DP, RP11-815J4.5,
CTAGE16P, RP11-457I16.4, RP11-339F13.2, MGAM2, TMPRSS11GP, CROCCP1, PRAMEF15, BRS3, CICP5, CRP, ZNF541, RP11-41L14.1, TRIM60P15, RP11-314A15.3, GUCY2F, STRCP1, SPRR2B, POM121L1P, CTD-2014B16.1, TLK1P1, OR4K15, OR2AG1, RARRES2P1, ITIH6, CICP13,
KRTAP9-12P, LGALS9B, RP3-431A14.4, BPIFA4P, PPP1R26P3, LILRA1, TSPO2, VWC2L, PARVG, SUPT20HL2, RP11-344N17.9, KNCN, C11orf40, RP11-131O15.2, AVPR2, TMEM174, AC018892.9, TMEM82, DUX4L34, PDHA2, BX842568.2, RP11-216N14.5, KYNUP2, RAB28P2, RP11-64C12.7,
AC013444.1, ENPP7P11, RP11-433P17.1, HK3, CTD-2501O3.2, IL17REL, RPSAP34, UMOD, OR5B19P, MIOXP1, LACTBL1, ENTR1P1, BPIFB6, CTD-2649C14.1, DUX4L18, RP11-486O13.5, ZSWIM5P3, MTCYBP21, RP11-746P2.3, OR5BK1P, RP11-10G15.4, DUX4L28, APOA5, TRIM49B, RP11-275N1.3,
RP11-529A4.15, RP11-338N12.1, CTD-3073N11.7, KRTAP8-3P, GCNT1P1, ACY3, CRISP1, OR5BM1P, RP11-480D4.4, WBP1LP11, RP11-684B2.5, SBF1P1, IGHV3OR16-7, IGKV2OR22-3, HSFY1P1, RP11-93B21.1, MTND1P24, ZNF114P1, RP4-552O12.1, GRK1, TRBV17, OR4C15, CST9, OR13F1, AFM,
VN1R28P, ZNF804B, MOB1AP2, CTD-2613O8.1, DUX4L33, LPA, RP4-620E11.5, OR4L1, ETV3L, CPXCR1, OR52N4, RP11-192B18.1, TRIM53AP, RP11-326A19.2, RP11-790I12.6, RP11-88E18.1, CYP2C19, OR51G2, PTP4A1P4, RP11-747I9.1, DEFB132, RP3-419C19.3, MS4A14, TLR12P, FCGR2C
